# Methadone Metabolism Pathway

Organism: Mus musculus
Source: SMPDB, Enrichment Map gene sets
Note: members projected from human orthologs

Genes (9):
Grin1, Cyp3a13, Cyp2c65, Cyp3a16, Cyp2d22, Cyp2c50, Oprm1, Cyp2b10, Grin2a

Identifier: SMP0000624
